Chromosome 12 12p trisomy
Homo sapiens, Enrichr library Rare Diseases AutoRIF ARCHS4 Predictions

Set type: genes associated with a disease
Resource: https://amp.pharm.mssm.edu/geneshot/

Genes (200):
ABCA7, ACTR2, ADA2, ADAM8, ADCY7, ADGRE5, AKNA, AOAH, AP5B1, APBB1IP, APOBR, ARAP1, ARHGAP25, ARHGAP27, ARHGAP30, ARHGAP4, ARHGAP45, ARHGAP9, ARHGEF1, ARHGEF18, ARHGEF2, ARHGEF6, ARRB2, ATP2A3, BTN3A1,
BTN3A3, C11orf21, CARD11, CARMIL2, CCDC88B, CCDC88C, CD37, CD48, CD53, CDC42SE1, CFP, CORO1A, CORO7, CRTC2, CSF2RB, CSK, CTDSP1, CTSS, CYBA, CYTH1, CYTH4, DEF6, DENND1C, DENND4B, DNM2,
DOCK2, DOCK8, DOK3, DPEP2, EFHD2, EHBP1L1, ELF4, EML3, EVI2B, FAM53B, FBRS, FERMT3, FGD3, FGR, FMNL1, GAK, GBP2, GMIP, GNAI2, GPSM3, GRK2, GRK6, HCK, HCLS1, HLA-A,
HLA-B, HLA-E, ICAM3, IKZF1, IL10RA, IL17RA, IL4R, IL6R, INPP5D, IRF1, IRF5, ITGAL, ITGAX, JAK3, KCNAB2, KDM2A, KLF13, LAPTM5, LCP1, LCP2, LGALS9, LILRB2, LILRB3, LIMD2, LITAF,
LRCH4, LSP1, LYN, MAN2B1, MAPKAPK2, MCL1, MGAT1, MLLT6, MPEG1, MYO1F, MYO1G, MYO9B, NADK, NBEAL2, NCF2, NCF4, NCKAP1L, NFKB2, NLRC5, NOD2, NOP53, NRROS, OGFR, OSCAR, PARP10,
PARVG, PBX2, PIK3AP1, PIK3CD, PIK3CG, PIK3R5, PILRA, PLCB2, PLEK, PPM1M, PPP1R18, PPP6R1, PRKCD, PSD4, PSTPIP1, PTK2B, PTPN6, PTPRC, RAC2, RAPGEF1, RASA3, RASAL3, RASSF5, RCSD1, RELB,
RELT, RHOG, RIN3, RNF166, RP11-488L18.4, RPS6KA1, RUNX3, SAMHD1, SASH3, SBNO2, SECTM1, SELPLG, SEPTIN9, SF1, SH3BP1, SHKBP1, SIPA1, SMAP2, SPI1, STAT5A, STAT5B, STAT6, STK4, STX11, STXBP2,
SUN2, SYK, TAGAP, TAP1, TCIRG1, TEP1, TGFB1, THEMIS2, TMC6, TMC8, TNFRSF14, TNFRSF1B, TNIP1, TRAPPC10, TRIM25, TYK2, TYMP, UBA7, UNC13D, UNC93B1, VASP, VAV1, VSIR, WAS, WIPF1
